Compound: PD182484
Species: Homo sapiens
Database: Probes & Drugs

Targets (16):
- GABRE (gamma-aminobutyric acid type A receptor subunit epsilon): biochemical pActivity 8.31
- GABRA1 (gamma-aminobutyric acid type A receptor subunit alpha1): biochemical pActivity 8.31
- GABRB3 (gamma-aminobutyric acid type A receptor subunit beta3): biochemical pActivity 8.31
- GABRA3 (gamma-aminobutyric acid type A receptor subunit alpha3): biochemical pActivity 8.31
- GABRG3 (gamma-aminobutyric acid type A receptor subunit gamma3): biochemical pActivity 8.31
- GABRQ (gamma-aminobutyric acid type A receptor subunit theta): biochemical pActivity 8.31
- GABRP (gamma-aminobutyric acid type A receptor subunit pi): biochemical pActivity 8.31
- GABRA2 (gamma-aminobutyric acid type A receptor subunit alpha2): biochemical pActivity 8.31
- GABRA6 (gamma-aminobutyric acid type A receptor subunit alpha6): biochemical pActivity 8.31
- GABRG2 (gamma-aminobutyric acid type A receptor subunit gamma2): biochemical pActivity 8.31
- GABRD (gamma-aminobutyric acid type A receptor subunit delta): biochemical pActivity 8.31
- GABRG1 (gamma-aminobutyric acid type A receptor subunit gamma1): biochemical pActivity 8.31
- GABRB2 (gamma-aminobutyric acid type A receptor subunit beta2): biochemical pActivity 8.31
- GABRB1 (gamma-aminobutyric acid type A receptor subunit beta1): biochemical pActivity 8.31
- GABRA4 (gamma-aminobutyric acid type A receptor subunit alpha4): biochemical pActivity 8.31
- GABRA5 (gamma-aminobutyric acid type A receptor subunit alpha5): biochemical pActivity 8.31
